# Familial adenomatous polyposis

Organism: Homo sapiens
Source: Enrichr library Rare Diseases GeneRIF ARCHS4 Predictions
Set type: genes associated with a disease
Resource: https://www.ncbi.nlm.nih.gov/gene/about-generif

Genes (200):
NUP188, ACIN1, SCRIB, PRPF8, NCAPG, RNF40, MTA1, PIP5K1A, SEPTIN9, ABL1, FUBP3, RAVER1, SCAF1, XPOT, USP5, PPP5C, AHCY, ECT2, KIFC1, LARP1, PTBP1, KPNB1, BLTP2, DHX9, AKT1,
ANKRD52, ANLN, KIF11, CHD4, INTS1, TFDP1, SRSF1, SUPT6H, LONP1, FOXM1, UBQLN1, BUB1B, CHERP, GTF3C1, SENP3, ETF1, GANAB, KIF20A, VCP, UBA1, CKAP5, HASPIN, HCFC1, IPO5, RANGAP1,
CHTF18, RACGAP1, TAOK2, CDC42BPB, HNRNPUL1, KIF4A, ERF, NEMP1, EIF3B, MCM4, PTPN11, UBTF, MAZ, INCENP, FBXL19, TRIM28, NUP153, H2AX, PRKDC, HNRNPA3, ASPM, HUWE1, POM121, PES1, SLC7A1,
IPO7, TICRR, THOP1, HDLBP, HNRNPL, NSD2, SLC4A2, HNRNPK, CCNA2, PLK1, SEC61A1, PRC1, SMG5, DAZAP1, KHSRP, PLCB3, FLNA, SMC4, MLEC, UBE2S, CDC20, CDC25A, PSMD3, WDR5, JPT2,
AP3D1, SPAG5, NOP9, SERBP1, LMNB2, DAG1, SFPQ, ICMT, MYBL2, STRN4, SNRNP200, KIF2C, CCAR2, EEF2, LMNB1, SF3B3, TCF20, TRRAP, HDGF, HNRNPA2B1, ZBTB12, LRRC59, ACTN4, DDB1, NCAPD3,
CCNF, POLR2A, FAM168B, RAD23B, RCC2, CNOT1, EIF4G1, SREBF2, E2F1, CLUH, PRPF19, TCF3, CDCA5, KDM5C, TAF15, BCAR1, HNRNPA0, STIP1, EPHB4, MKI67, G3BP1, ILF3, FUS, ATXN2L, YBX1,
EIF3A, TUBB, XPO1, HIRA, MCM2, TPX2, GCN1, BAG6, NCAPH, HNRNPU, ZDHHC5, UPF1, SRRT, NACC1, NCAPD2, PHRF1, GATAD2A, PKM, NONO, TMPO, DDX54, MCM3, CAD, PRRC2A, TRAF7,
CAPRIN1, FANCI, MCM7, NCAPG2, SMARCD1, PRRC2B, U2AF2, SPINDOC, KIF23, ATAD3A, TOPBP1, HNRNPAB, NELFB, VARS1, ESPL1, SLC1A5, IQGAP3, SSRP1, DHX37, ZC3H7B, NUP205, CARM1, MYBBP1A, ARHGAP11A, SMPD4
